# RP5-886K2.3

Organism: Homo sapiens
Source: miEAA, NPInter precursor

microRNAs (3):
- hsa-mir-6807
- hsa-mir-150
- hsa-mir-421
